Organism: Homo sapiens
Source: Harmonizome dataset Pathway Commons Protein-Protein Interactions
Set type: interacting protein
Association: protein-protein associations from low-throughput or high-throughput protein-protein interaction data
Measurement: association by data aggregation

Genes (113):
- AAR2 (AAR2 splicing factor)
- ACTR3 (actin related protein 3)
- AKT1 (AKT serine/threonine kinase 1)
- ANAPC1 (anaphase promoting complex subunit 1)
- ANAPC2 (anaphase promoting complex subunit 2)
- ANAPC4 (anaphase promoting complex subunit 4)
- ANAPC7 (anaphase promoting complex subunit 7)
- ANXA4 (annexin A4)
- ANXA8 (annexin A8)
- ANXA8L1 (annexin A8 like 1)
- ARF4 (ARF GTPase 4)
- BSG (basigin (Ok blood group))
- CA2 (carbonic anhydrase 2)
- CAPZA2 (capping actin protein of muscle Z-line subunit alpha 2)
- CCNA2 (cyclin A2)
- CCNB1 (cyclin B1)
- CCNB2 (cyclin B2)
- CCND1 (cyclin D1)
- CCNE1 (cyclin E1)
- CCNE2 (cyclin E2)
- CCNJ (cyclin J)
- CCNO (cyclin O)
- CDC20 (cell division cycle 20)
- CDC23 (cell division cycle 23)
- CDC25C (cell division cycle 25C)
- CDC27 (cell division cycle 27)
- CDK1 (cyclin dependent kinase 1)
- CDK13 (cyclin dependent kinase 13)
- CDK17 (cyclin dependent kinase 17)
- CDK2 (cyclin dependent kinase 2)
- CDK3 (cyclin dependent kinase 3)
- CDK4 (cyclin dependent kinase 4)
- CDK5 (cyclin dependent kinase 5)
- CDK7 (cyclin dependent kinase 7)
- CDKN1A (cyclin dependent kinase inhibitor 1A)
- CDKN1B (cyclin dependent kinase inhibitor 1B)
- CDT1 (chromatin licensing and DNA replication factor 1)
- CKS1B (CDC28 protein kinase regulatory subunit 1B)
- CKS2 (CDC28 protein kinase regulatory subunit 2)
- CORO1C (coronin 1C)
- CPS1 (carbamoyl-phosphate synthase 1)
- CREBBP (CREB binding lysine acetyltransferase)
- CUL1 (cullin 1)
- DDX5 (DEAD-box helicase 5)
- DYNC1H1 (dynein cytoplasmic 1 heavy chain 1)
- EFTUD2 (elongation factor Tu GTP binding domain containing 2)
- EIF4A1 (eukaryotic translation initiation factor 4A1)
- EP300 (EP300 lysine acetyltransferase)
- ESPL1 (extra spindle pole bodies like 1, separase)
- EZR (ezrin)
- FBXL12 (F-box and leucine rich repeat protein 12)
- FOLR1 (folate receptor alpha)
- GDI2 (GDP dissociation inhibitor 2)
- GMNN (geminin DNA replication inhibitor)
- GNAI2 (G protein subunit alpha i2)
- GNB1 (G protein subunit beta 1)
- GNB2 (G protein subunit beta 2)
- GNB4 (G protein subunit beta 4)
- GOLGA2 (golgin A2)
- HNRNPA1 (heterogeneous nuclear ribonucleoprotein A1)
- HNRNPA1L2 (heterogeneous nuclear ribonucleoprotein A1 like 2)
- HNRNPU (heterogeneous nuclear ribonucleoprotein U)
- HSP90AA1 (heat shock protein 90 alpha family class A member 1)
- HSP90AB1 (heat shock protein 90 alpha family class B member 1)
- IDE (insulin degrading enzyme)
- IMPDH2 (inosine monophosphate dehydrogenase 2)
- IQGAP1 (IQ motif containing GTPase activating protein 1)
- KIF24 (kinesin family member 24)
- LIMK1 (LIM domain kinase 1)
- MAD1L1 (mitotic arrest deficient 1 like 1)
- MAPK15 (mitogen-activated protein kinase 15)
- MCM7 (minichromosome maintenance complex component 7)
- MISP (mitotic spindle positioning)
- MNAT1 (MNAT1 component of CDK activating kinase)
- MYBL2 (MYB proto-oncogene like 2)
- MYOD1 (myogenic differentiation 1)
- NEXN (nexilin F-actin binding protein)
- NR4A2 (nuclear receptor subfamily 4 group A member 2)
- NSUN2 (NOP2/Sun RNA methyltransferase 2)
- PALM2AKAP2 (PALM2 and AKAP2 fusion)
- PCNA (proliferating cell nuclear antigen)
- PDLIM7 (PDZ and LIM domain 7)
- PGK1 (phosphoglycerate kinase 1)
- PHGDH (phosphoglycerate dehydrogenase)
- PKM (pyruvate kinase M1/2)
- PKMYT1 (protein kinase, membrane associated tyrosine/threonine 1)
- PPIA (peptidylprolyl isomerase A)
- PPL (periplakin)
- PPP1CA (protein phosphatase 1 catalytic subunit alpha)
- PPP1R12A (protein phosphatase 1 regulatory subunit 12A)
- PRPF8 (pre-mRNA processing factor 8)
- RB1 (RB transcriptional corepressor 1)
- RBL1 (RB transcriptional corepressor like 1)
- RBL2 (RB transcriptional corepressor like 2)
- SERPINB5 (serpin family B member 5)
- SKP1 (S-phase kinase associated protein 1)
- SKP2 (S-phase kinase associated protein 2)
- SNRNP200 (small nuclear ribonucleoprotein U5 subunit 200)
- SNRNP40 (small nuclear ribonucleoprotein U5 subunit 40)
- SPECC1 (sperm antigen with calponin homology and coiled-coil domains 1)
- SPRR2A (small proline rich protein 2A)
- SPRR2B (small proline rich protein 2B)
- SPRR2E (small proline rich protein 2E)
- SPTBN2 (spectrin beta, non-erythrocytic 2)
- SSBP1 (single stranded DNA binding protein 1)
- SVIL (supervillin)
- TCOF1 (treacle ribosome biogenesis factor 1)
- TJP1 (tight junction protein 1)
- TMOD3 (tropomodulin 3)
- TRIM29 (tripartite motif containing 29)
- TYMP (thymidine phosphorylase)
- UBC (ubiquitin C)
- WEE1 (WEE1 G2 checkpoint kinase)

Gene set: CDKN1C
cyclin-dependent kinase inhibitor 1C (p57, Kip2). This gene is imprinted, with preferential expression of the maternal allele. The encoded protein is a tight-binding, strong inhibitor of several G1 cyclin/Cdk complexes and a negative regulator of cell proliferation. Mutations in this gene are implicated in sporadic cancers and Beckwith-Wiedemann syndorome, suggesting that this gene is a tumor suppressor candidate. Three transcript variants encoding two different isoforms have been found for this gene. [provided by RefSeq, Oct 2010] (NCBI Entrez Gene Database, 1028)
Link: http://www.ncbi.nlm.nih.gov/gene/1028
